Organism: Homo sapiens
Source: TISSUES (Jensen lab), knowledge channel; confidence from 1 to 5
Aspect: BrendaTissueOBO

Genes annotated directly: confidence 4, UniProtKB-RC (694):
AADAC, ABCC8, ABI1, ABLIM2, ABLIM3, ABRA, ACACB, ACADM, ACE, ACE2, ACOT11, ACYP2, ADAMTS1, ADCY5, ADCY9, ADD2, ADH1A, ADORA1, ADORA3, ADPGK, ADRA1A, ADRB2, ADSS1, AFM, AFP,
AGAP1, AGAP2, AGAP3, AHCTF1, AK9, AKAP12, ALB, ALPK2, AMD1, AMT, ANGPT2, ANGPTL1, ANGPTL2, ANKAR, ANKRD2, ANXA2, AP2M1, AP3B1, AP3D1, AP4E1, APAF1, APCDD1L, APOA1, APOBEC2, APOL2,
APOL3, APRG1, ARHGAP26, ARID2, ARL1, ARL14EP, ARL4A, ARSK, ASPH, ASPN, ASPSCR1, ATG4C, ATP2B4, ATP5F1A, ATP5F1C, ATP5IF1, ATP5PO, ATP6V1D, ATP6V1H, ATP7A, ATRIP, BCAR3, BCAT2, BCO2, BDH1,
BMAL2, BPGM, BPI, BRWD1, BZW2, C14orf180, CACNA1C, CACNA1H, CACNB1, CACNB2, CALCRL, CAMK2D, CAMTA1, CASQ2, CASZ1, CAVIN4, CBY1, CCDC141, CCDC47, CCL13, CCL28, CCN2, CCT7, CD109, CD163L1,
CD34, CD74, CDC42EP2, CDC42EP3, CDC50B, CDC5L, CDCA8, CDH5, CDK20, CDKL3, CELF2, CEP152, CES1, CFLAR, CH25H, CHCHD7, CHMP3, CHORDC1, CHPT1, CHRND, CHST1, CHST2, CHUK, CKMT2, CLEC11A,
CMA1, CNN2, CNOT2, COL5A3, COQ6, COQ9, CORIN, COX4I1, COX5A, COX7A1, COX7A2, COX7B, COX7C, COX8A, CPQ, CPSF6, CPT1B, CREM, CRIP1, CRIP2, CRISPLD1, CRNKL1, CRYAB, CS, CSGALNACT2,
CSRNP2, CSRP3, CTF1, CXCL12, CXCL17, CXCR3, CYCS, CYGB, CYYR1, DAND5, DARS1, DCAF16, DCAF6, DDR2, DEFA4, DENR, DEPTOR, DGCR8, DGKE, DGKZ, DHRS9, DIAPH1, DISC1, DMC1, DMPK,
DNASE1L1, DOCK5, DPF3, DTNA, E2F6, ECE1, ECSCR, EDAR, EFHD1, EIF1AY, EIF2A, EIF3M, EIF4A1, EIF4A3, ELOA, EMCN, EPB41L2, ERF, ERN1, ESM1, ESRRB, ESS2, EVC, F13B, FABP3,
FADD, FAM9C, FAR2, FBXO7, FBXO9, FGA, FGD6, FGF12, FHL1, FHL2, FIBP, FKBP1B, FLNB, FLNC, FN1, FOCAD, FOSL1, FOSL2, FOXD4, FOXD4L1, FPR2, FUZ, FXYD1, FYCO1, FZD4,
GAPDH, GATA2, GATA4, GATA6, GCNA, GET1, GGA1, GGA3, GGPS1, GHRL, GIMAP4, GJA1, GLRB, GMEB1, GNAS, GNS, GP1BA, GPAA1, GPAT2, GPR84, GPR87, GPRASP1, GSTA4, GSTM1, HADHB,
HAND1, HAX1, HCN2, HCN4, HDAC8, HDX, HECW2, HERC6, HERPUD1, HEY2, HHATL, HHIP, HIF3A, HMG20B, HOPX, HPSE2, HSF4, HSP90AA1, HSPA4L, HSPB3, HSPB7, HSPBP1, HSPD1, HTR4, HTRA3,
HYOU1, ICAM2, ICE2, IDH2, IDH3A, IDH3B, IDH3G, IDS, IFITM3, IFT70B, IKBKB, IL15, IL33, INPP5J, IRAK2, ISCU, ISM2, ITGA11, ITGA2, ITGA7, ITGB1, ITGB1BP2, ITPR2, JAG1, JAG2,
JAM2, KAT8, KCNA4, KCNA5, KCNA7, KCNAB1, KCND1, KCND3, KCNE2, KCNE4, KCNE5, KCNH2, KCNIP2, KCNJ12, KCNJ2, KCNJ5, KCNK2, KCNK3, KCNMA1, KCNN2, KCNQ1, KDSR, KIF20A, KIF7, KLF7,
KLHL40, LAMC1, LANCL3, LDAF1, LGMN, LHPP, LIN9, LINC02905, LIPG, LMBRD1, LMOD3, LPAR6, LRR1, LRRC10, LRRC25, LRRFIP1, LTBP4, MAP2, MAP2K7, MAP4, MAP7D1, MAPK12, MAPKAPK3, MAT2B, MB,
MCFD2, MDH1, MED1, MED6, MEDAG, MEF2A, MEF2B, MEF2D, MEMO1, MEOX2, METAP2, MFN1, MFSD1, MIB2, MIPOL1, MISO1, MLIP, MLYCD, MMRN1, MRPL39, MRPS10, MRPS15, MRPS31, MSTO1, MT-CYB,
MTFR1L, MTIF2, MYBPC3, MYL2, MYL3, MYL7, MYLK, MYOC, MYOCD, MYOF, MYZAP, NAA15, NAP1L3, NCKIPSD, NCOA1, NDOR1, NDRG1, NDRG4, NDST1, NDUFA11, NDUFA2, NDUFA6, NDUFB3, NDUFB5, NDUFC1,
NEBL, NFIC, NKX2-5, NLRP10, NMRK2, NNT, NOD1, NOTCH4, NPEPL1, NR1H3, NR3C2, NR4A1, NR4A3, NRDC, NREP, NRXN3, NSDHL, NT5C1A, NUB1, NUDC, NXPE3, OBSCN, OBSL1, OTOGL, OXCT1,
P2RX3, P2RY13, P4HA3, PALLD, PAM, PAXBP1, PCOLCE, PCYOX1, PDE1A, PDE1C, PDE3A, PDE4D, PDE4DIP, PDHB, PDIA3, PDLIM1, PDLIM3, PDLIM5, PDLIM7, PDSS1, PEA15, PER1, PFKFB2, PGD, PGR,
PITPNM2, PLA2G15, PLA2G2F, PLA2G4E, PLCE1, PLIN5, PLTP, PLXDC1, PNPLA8, PODXL, POFUT1, POGLUT2, POLA2, POLI, POLR2E, POLR2M, POMP, PPA1, PPARG, PPFIA2, PPFIA4, PPP1CA, PPP1R12B, PPP1R1A, PPP1R1C,
PPP1R2, PPP2CB, PPP2R5D, PPP3CC, PRICKLE3, PRKAA2, PRKG2, PRKRA, PROCR, PRPS1, PRRC1, PRXL2A, PSMD11, PTAFR, PTGS2, PTPA, PTPN14, PTPN20, PTX3, PXDNL, PYDC1, PYGO1, QPCT, RAB11A, RAB6A,
RABL3, RADIL, RAMP2, RANBP1, RASAL2, RASD2, RBP1, RCAN1, RCAN3, RGL3, RHAG, RIPK1, RIPK2, RLIG1, RORA, RPL37, RPL39, RPL3L, RPL5, RPS27, RRAS2, RXRG, RYR2, S100A1, S100A4,
S100PBP, S1PR1, SAMD4B, SAP30L, SARAF, SCAPER, SCARF1, SCD5, SCFD1, SCFD2, SCN1B, SCN2B, SCN5A, SCN7A, SDHA, SELE, SELENBP1, SELENOP, SEPTIN5, SERPINA12, SERPING1, SFRP1, SGCA, SGCE, SH3BGR,
SHROOM4, SIRT6, SKIL, SLBP, SLC10A7, SLC12A9, SLC13A4, SLC16A1, SLC16A11, SLC17A8, SLC24A1, SLC25A12, SLC25A3, SLC27A4, SLC29A2, SLC2A11, SLC30A5, SLC4A3, SLC4A4, SLC4A7, SLC5A1, SLC8A1, SLC9A1, SLMAP, SMAD7,
SMOC2, SMYD1, SNN, SNTA1, SNX25, SOD2, SORBS2, SOX5, STOML2, STON1, STUB1, STX5, STYX, SULT1C4, SUPT3H, SYNE1, SYNE2, SYNPO2L, SYT15, TACC2, TAFAZZIN, TBXA2R, TEAD4, TECRL, TF,
TFF3, TGM2, THAP6, THBS1, THBS4, THEM5, TIMM8B, TIMP4, TLL1, TMC3, TMEM182, TMEM204, TNFAIP1, TNFAIP2, TNFAIP8, TNFRSF25, TNNC1, TNNI3, TNNT2, TNS1, TOM1, TOMM40L, TP53INP2, TPM1, TRDMT1,
TRIAP1, TRIM55, TRIM63, TRRAP, TTN, TUFM, TXNDC17, TXNRD2, TYW3, UBAC1, UBE2B, UBE2D2, UBE2D3, UBE2G1, UBE2G2, UBR1, UBR5, UBXN7, UCKL1, UFD1, UNC45A, UNC45B, UPF1, UPF2, UQCR10,
UQCRQ, UVRAG, VAPB, VCAM1, VCL, VEGFA, VIPR2, VLDLR, VPS35L, VPS41, VPS4A, VWF, WASHC4, WDR26, WDR6, WDR72, XIAP, XIRP1, XIRP2, XRCC5, XRCC6, YIPF5, YWHAE, ZBTB16, ZFP28,
ZKSCAN4, ZMYM1, ZNF211, ZNF366, ZNF415, ZNF419, ZNF425, ZNF436, ZNF438, ZNF528, ZNF540, ZNF580, ZNF641, ZNF71, ZNF841, ZNF880, ZRANB1, ZSCAN31, ZUP1

Term: heart
1: A hollow muscular organ of vertebrate animals that by its rhythmic contraction acts as a force pump maintaining the circulation of the blood. 2: A structure in an invertebrate animal functionally analogous to the vertebrate heart.
Identifier: BTO:0000562
Parent terms: part of cardiovascular system
Child terms with annotated genes: cardiac muscle (22); heart ventricle (6); atrium (4); endothelial cell (115)
